# TFAP2E (transcription factor AP-2 epsilon)

Organism: Homo sapiens
Source: ChEA3 tissue library, heart
Content: genes co-expressed with the factor in samples of this tissue

Co-expressed genes (300):
CICP4, BTNL10P, TRPV5, FRG2KP, RP11-51F16.9, RP3-407E4.4, AC018755.18, AL450992.6, GARIN4, ETDB, RPS10P28, OR6M2P, AMD1P1, RP13-228J13.10, RP11-241F15.7, CLCP1, OR5BA1P, BMP8A, ARSLP1, RP13-210D15.9, FERD3L, TP53TG3B, GHRHR, RNF126P1, RP11-264F23.1,
CLEC12B, FAM25G, LILRA4, CTD-2575K13.6, RSPH10B, RAB40AL, FAM90A26, RP11-402P6.13, RP11-214K3.25, IGKJ4, CTC-250P20.2, RBMY2BP, GJB5, CXorf49, CXorf49B, RP11-119J18.1, STPG2, RP11-1281K21.2, RP11-260N14.1, RP11-132M7.2, CASP1P2, PYY2, TSSK1B, RP11-385J1.3, VENTXP6,
PRR13P1, RP11-340E6.1, SPDYE12, RP1-131F15.2, AC006115.6, HSPD1P6, RP11-433C9.3, SLC16A6P1, OR52V1P, HSD17B3, CDIPTOSP, CHRM1, OR2A4, HMGN2P27, CTD-2207L17.1, ACR, CIBAR1P1, AC009963.3, SEPTIN7P6, HMGN2P36, RPL13P6, PADI6, RAB44, MED28P7, FAM86FP,
RP1-37E16.12, RP11-368J21.3, RP11-58C22.1, KRT89P, PABPC1P4, RP11-119D9.4, RP11-134G8.6, GPAA1P1, RP11-369J21.13, ESRRAP2, FTH1P8, RP11-123K3.4, TMEM61, ANTXRL, GOLGA6L1, AC005779.2, TSSK2, HNRNPCP3, PPP1R2P10, RP1, ATP13A5, RP11-345F18.1, AMY1B, RP11-192N10.2, CYP2G1P,
RP11-15B24.3, CFAP99, PRYP3, BPIFB9P, PTMAP4, ERICH6, AC090774.2, MT1XP1, HNRNPCP2, RP11-402G3.5, KRTAP5-2, RP11-1036E20.7, IGKJ2, RPS9P1, CTD-2313N18.7, GS1-259H13.13, GRIFIN, SULT1A3, POLDIP2, KRT6B, H3P4, RP11-322E11.6, ST13P15, RP11-250H24.2, RP3-401D24.1,
LY6G6E, DBH, ACSM5P1, RP3-391O22.3, HMGN2P35, SIGLEC22P, RP11-274B21.13, PNOC, BCORP1, NUP210P3, RBM8B, RP5-1061H20.3, AP005242.1, RP11-69H7.2, RP11-231P20.5, CPO, RP11-100G15.12, PRR13P2, RP5-937E21.8, RNF186, RP3-370M22.8, AGAP10P, ENDOU, NOL12, RPS4XP16,
C3orf80, GOLGA8O, RP11-323I15.3, RP3-465N24.5, KRT23, RPL23AP18, VPS11, RP11-392E22.5, PLGLA, LILRA3, CH17-385C13.2, RP11-330M2.4, C3orf85, UGT2B10, XXBAC-BPG181B23.6, H2BP1, KDM4D, MUC5B, LDHAL6B, LRCOL1, AP000347.4, PDE4DIPP4, RP11-401E9.3, RPL23AP87, AC144568.4,
RP11-551L14.8, MICD, TPBGL, RP11-6L6.2, RP11-474N8.9, SPTLC1P1, RP11-106M3.2, OR6U2P, ANKRD20A11P, RP11-795F19.5, RAET1G, GLUD1P2, AGAP13P, BMS1P3, PFN1P4, ZNF729, LRRC37A11P, RP11-213G2.1, C1QTNF9B, BEND3P2, RP11-17M15.2, RP11-690I21.3, BP-2171C21.2, AF011889.5, PCBP2,
OR7E126P, RP11-475I24.9, RP11-346J10.2, PPP1R42, RP3-369A17.2, OR7E47P, RPL23AP34, AC007283.4, NR2E3, AC016582.2, RP11-108M9.5, PARP4P3, HMGB1P35, SFTA3, ACOT6, RBBP4P2, FAM86HP, RP11-529H20.3, DEFB109A, INHCAP, EEF1DP2, PPIEL, RP11-342A23.1, CCDC196, CTD-2574D22.6,
CCDC192, HSFY2, HMGB3P20, CATSPERZ, SLC25A1P5, AC027682.1, RP3-511B24.5, RP11-211N8.3, RPS21P4, RP11-141C7.2, MIPEPP3, RP11-274B21.12, NUPR2, RP11-204M4.2, RP1-302G2.5, HLA-J, PKD1L3, ACSM4, ALDH3B2, RP11-403P17.5, FTCDNL1, RP11-506K19.1, STRIP1, RP11-50E11.2, ANTXRLP1,
AC090958.5, XX-FW81066F1.2, OR5BK1P, BMS1P12, FDPSP7, RP11-515E23.1, BCRP1, APOBEC3A, RP11-834C11.7, RP11-686G8.1, TMED6, ENPP7P3, RNASE2, HCAR2, RP1-274L7.4, CTD-2285G11.1, FAM238A, RP11-1221G12.2, PFN1P6, CYP4F2, RP11-131M6.1, ERLEC1P1, RP11-447H19.1, FAM25A, TRDC,
HCG22, C20orf204, ULK4P3, MUC22, KRTAP5-11, RPS15P5, RP4-614O4.11, RP11-343C2.9, HCG27, MRPS6P2, RNASE3, MGAM2, RRN3P2, RP11-303G3.6, RP11-261C10.7, FAM86EP, GJA9, ACMSD, PPP1R2P1, LINC00431, RP11-553K23.2, RP11-618P13.1, SAA2-SAA4, RP11-353N4.5, CT62
